# ABplppppa

Organism: Caenorhabditis elegans
Source: Alliance of Genome Resources curated wild-type expression

embryonic cell

Genes expressed here (5):
- elt-6 (Transcription factor elt-6): (Nematoda Life Stage, in situ reporter) PMID:11532911
- hlh-2 (Helix-loop-helix protein hlh-2): (Nematoda Life Stage, immunohistochemistry) PMID:9187144
- mab-5 (Homeobox protein mab-5): (Nematoda Life Stage, in situ reporter) PMID:1363090
- ten-1 (EGF-like domain-containing protein;Teneurin-1;Tox-GHH domain-containing protein): (Nematoda Life Stage, in situ reporter) PMID:15936327
- egl-18 (Putative transcription factor egl-18): (Nematoda Life Stage, in situ reporter) PMID:11532911

Identifier: WBbt:0006352
Parent terms: is a embryonic cell
